Set: GOBP_REGULATION_OF_CARDIAC_MUSCLE_CONTRACTION_BY_CALCIUM_ION_SIGNALING
Species: Homo sapiens
Database: MSigDB 2026.2.Hs, GO biological process
Description: regulation of cardiac muscle contraction by calcium ion signaling
Exact source: GO:0010882

Members (32):
- ANK2 (ankyrin 2)
- ASPH (aspartate beta-hydroxylase)
- ATP1A2 (ATPase Na+/K+ transporting subunit alpha 2)
- ATP1B1 (ATPase Na+/K+ transporting subunit beta 1)
- ATP2A2 (ATPase sarcoplasmic/endoplasmic reticulum Ca2+ transporting 2)
- CACNA1C (calcium voltage-gated channel subunit alpha1 C)
- CALM1 (calmodulin 1)
- CALM2 (calmodulin 2)
- CALM3 (calmodulin 3)
- CAMK2D (calcium/calmodulin dependent protein kinase II delta)
- CASQ2 (calsequestrin 2)
- CLIC2 (CLIC family member 2)
- DMD (dystrophin)
- FKBP1A (FKBP prolyl isomerase 1A)
- FKBP1B (FKBP prolyl isomerase 1B)
- FKBP1C (FKBP prolyl isomerase family member 1C)
- GSTM2 (glutathione S-transferase mu 2)
- GSTO1 (glutathione S-transferase omega 1)
- HRC (histidine rich calcium binding protein)
- JPH1 (junctophilin 1)
- JPH2 (junctophilin 2)
- JPH3 (junctophilin 3)
- JPH4 (junctophilin 4)
- MIR1-1 (microRNA 1-1)
- MIR133A1 (microRNA 133a-1)
- NOS1 (nitric oxide synthase 1)
- PRKACA (protein kinase cAMP-activated catalytic subunit alpha)
- RYR2 (ryanodine receptor 2)
- SLC8A1 (solute carrier family 8 member A1)
- SLC9A1 (solute carrier family 9 member A1)
- TNNI3 (troponin I3, cardiac type)
- TRDN (triadin)
